Gene list: tumor necrosis factor-alpha
Species: Homo sapiens
Database: Harmonizome dataset GAD Gene-Disease Associations
Description: Tumor necrosis factor (TNF, cachexin or cachectin formerly known as tumor necrosis factor-alpha or TNF-α) is a cytokine involved in systemic inflammation and is a member of a group of cytokines that stimulate the acute phase reaction. It is produced chiefly by activated macrophages, although it can be produced by other cell types as well. (Experimental Factor Ontology, EFO_0003271)
Set type: disease
Association: gene-disease associations curated from genetic association studies
Measurement: genetic association by data aggregation from genome-wide association and other genetic association studies

Genes (13):
- ABO (ABO, alpha 1-3-N-acetylgalactosaminyltransferase and alpha 1-3-galactosyltransferase)
- AHCYL2 (adenosylhomocysteinase like 2)
- AVEN (apoptosis and caspase activation inhibitor)
- CHRM5 (cholinergic receptor muscarinic 5)
- EMC7 (ER membrane protein complex subunit 7)
- GLRB (glycine receptor beta)
- IKZF2 (IKAROS family zinc finger 2)
- MED12L (mediator complex subunit 12L)
- NAPG (NSF attachment protein gamma)
- PPA1 (inorganic pyrophosphatase 1)
- SPON1 (spondin 1)
- TMEM117 (transmembrane protein 117)
- WDR70 (WD repeat domain 70)
